Structure: centrifugal neuron C3
Species: Drosophila melanogaster
Database: Alliance of Genome Resources curated wild-type expression
Description: Adult centrifugal neuron with arborizations in medulla layers M1-2, M5, and M9-10 and more restricted arborizations in the lamina (Fischbach and Dittrich, 1989; Kind et al., 2021). It forms presynapses and postsynapses in the lamina (Morante and Desplan, 2008; Rivera-Alba et al., 2011). In the medulla it is strongly presynaptic to monopolar lamina neuron L2 and columnar neuron T1, and strongly postsynaptic to L1 (Takemura et al., 2013). It is GABAergic (Fei et al., 2010). There is usually one of these cells per optic column (Nern et al., 2025).
Identifier: FBbt:00003744
Synonyms: C3
Parent terms: is a optic lobe centrifugal columnar neuron; is a secondary neuron; is a adult GABAergic neuron; is a optic lobe wide-field columnar neuron

Genes expressed here (5):
- DIP-gamma (Dpr-interacting protein gamma): (adult stage, in situ reporter) PMID:30467080
- Dll (Distal-less): (adult stage, in situ reporter) PMID:18403201
- GABA-B-R2 (metabotropic GABA-B receptor subtype 2): (adult stage, immunohistochemistry) PMID:18464935
- Gad1 (Glutamic acid decarboxylase 1): (adult stage, immunohistochemistry) PMID:18464935
- VGAT (Vesicular GABA Transporter): (adult stage, immunohistochemistry) PMID:20435823
